Organism: Homo sapiens
Source: ChEA3, ReMap ChIP-seq library
Content: genes near the strongest ChIP-seq peaks of the factor, merged over experiments

Putative targets (1451):
RN7SL263P, MIR1286, RSPH14, RAB36, GNAZ, QRFP, H3C11, H4C13, H1-5, H2AC16, ARVCF, TANGO2, LYL1, MIR4505, LAMC3, RTL10, GNB1L, NEAT1, BCR, TRMT1, ZBTB7B, NACC1, H3C12, H2AC17, H2BC17,
PPM1F, KCNIP1, PTEN, UBC, KLLN, MIR4736, MIR5188, PCBP1-AS1, LENEP, TRIM41, MIR4638, MIR142, TRIM7, H2BC15, H2AC15, H4C12, PPIL2, TSPOAP1, RNU7-26P, NABP1, LINC01816, TBX1, LINC01366, TRIM8, FRMD8,
H4C11, LINC00656, MIR1827, LINC01962, MIR1207, ELK3, SLC25A45, TSPOAP1-AS1, NEK6, BHLHE40, FLAD1, BHLHE40-AS1, MIR185, H3C10, CHRAC1, H2AC14, H2BC14, RNA5SP478, H2AC13, PMAIP1, GFI1, H2BC13, RLN3, PLEKHG2, RNU5E-6P,
MIR4530, TNFRSF1B, MIR7846, RNU5D-1, BTBD19, ZFP36, H4C9, TMSB4X, H4C5, RNU5F-1, H2BC7, H2AC7, LRRC8B, GASAL1, H2AC11, H2BC11, H3C4, IKZF1, BOLA1, H2AC21, CCDC57, DYNLT4, H2AC20, H2BC21, TNIP1,
LINC00896, SLC16A3, H2BC12, H2BC8, PPTC7, MIR130B, H2AC8, MIR4632, PCBP1, H2AC12, IL27RA, MIR301B, RNU6-927P, SUPT4H1, MIR3143, PKM, IGLC7, RFX1, PIK3AP1, GP1BB, OSM, ANXA2R, DENND3, LCP2, FTL,
LIMD1, ATAD1, IGLJ7, MIR4258, H4C4, RASL11B, SNORD3J, HNRNPF, S1PR4, KIF2C, PIK3C2B, H3C2, CKS1B, SHC1, ARID1A, H2AC4, GSN-AS1, WDR37, H3C6, FHL3, ITGB2-AS1, SDF2L1, MIR6787, NANOS3, IDI1,
TAOK3, H4C2, LINC01991, SLA, UTP11, AGTRAP, RHOG, MIR4316, YDJC, CCDC116, ZNF827, IL10RA, CBX8, TBL1XR1, LINC01220, LNX1, SEPTIN5, LINC01977, SNORD96A, MAML3, H2BC3, SKIDA1, RNU6-560P, STK40, H3C3,
IGLJ6, FIBCD1, ITPKB-AS1, DUSP5, SNORD95, MRPS23, H1-3, ADGRE5, MAPKAPK3, MLLT10, CISH, CYTH4, HMGN4, IRF1, ITPKB-IT1, SUDS3, PLK3, RPS16, CXXC5-AS1, MIR4470, TMEM253, SUPT5H, PLCG2, ASPH, SENCR,
MIR7852, PTP4A2, MIR23A, MIR6785, NCLN, MIR27A, MIR24-2, SLC18A2, RNASE11, H4C6, DGKZ, LINC01063, H4C8, INO80C, SMIM3, SRD5A3, MIR222HG, CARINH, GRK2, CXXC5, PIEZO1, ZC3HAV1, BAX, H4C1, ITGA5,
NR1D1, JMJD6, METTL23, H3C7, ZNF672, H4C7, CLEC5A, ITGB2, LINC01154, HOXA7, HOXA3, MIR6816, DLEU2, H2BC9, HOXA6, MIR222, ALAS1, SLC45A3, RNU7-195P, ZFP91-CNTF, ZFP91, RANBP1, RNU6-1079P, MIR221, H2BC10,
MSL1, ZNF219, DISC1, H3C8, CERS6, LPXN, H3C1, RACK1, LYVE1, DCST2, DCST1, TRMT2A, RAC2, RNU6-510P, MIR4761, LINC00921, ZNF263, H1-2, FAM78A, IRF2BP2, HOXA5, TENT5A, CBX3, RNU6-792P, RN7SL813P,
SF3A3, SLC25A19, PDCD4, KCNN4, LINC01814, PDCD4-AS1, SMG9, HNRNPA2B1, TRAPPC9, TBC1D14, LINC01841, MIR4645, VAMP8, GGCX, PIGV, NRROS, PIGX, RNU6-968P, SMARCD2, RN7SL78P, CASTOR1, MFSD11, DENND1B, SH3BP2, DLGAP1-AS2,
RTN4R, RNU7-181P, MIR636, RARA, SNORA50C, DLGAP1-AS1, MIR4257, SNORD104, RN7SL126P, MIR155HG, STX10, MIR612, IER2, SRSF2, ADORA3, SNHG25, MIR223, SERPINB1, MEFV, LOXL3, THEMIS2, ADAMTSL4-AS1, RN7SL600P, RN7SL473P, IGLJ5,
MIR3615, MIR5194, NHERF1, CTDSP2, SPN, SCAANT1, NEMP2, ADAMTSL4, ZFAT, TOB1-AS1, UCP3, ITGB1-DT, LINC02132, GRAMD2A, CASS4, KAT6B, LSM10, GLS, MAT2A, TOB1, H1-1, TMEM39B, H2AC6, H2BC4, PARP10,
SPATC1, DUSP22, PHF19, SNORA73B, MIR1306, PPP1R9B, LINC01298, MIR3618, SFMBT2, RHOC, CASKIN2, DHPS, VAMP5, MCL1, PYGO2, MEF2D, LAPTM5, TMEM212, TSEN54, MDM4, ABHD2, TBC1D2B, MIR5190, MIDEAS, RNU6-1274P,
TCTN1, SH2D7, HOXA10-AS, PSAP, ITPRIP, SNORA77B, H2BC6, ZNF692, YWHAG, SNORA73A, MIR1208, H2AZ2-DT, MED29, ARMC7, H2AZ2, KIT, PAF1, SNORD49B, SNORD49A, SNORD65, MALAT1, TRIB1, ZNF580, ZNF581, CCDC106,
SNHG29, RNU6-101P, RNA5SP368, OR6S1, JAK1, SNORA26, CYRIB, IL40, ZMIZ1, HSPB1, MIR181C, MIR196B, LINC00582, MBP, MIR4449, ZDHHC8, TMC6, DHRS3, STIM1, DANCR, MIR181D, LIMD2, FBXW9, ZMIZ1-AS1, MIR26A2,
EDEM1, ZBTB48, TMC8, PDE4D, ORAI1, SNHG3, ARL6IP5, GNA15, MIR6769B, RCC1, LYST, UBA3, LIF, RPL8, ANKRD13D, ZNF517, IKBKE, MIR6850, RNA5SP328, SNORA59A, PTGS1, VSIR, MYCBP2, DGCR8, REPIN1,
MIR6732, MARCHF7, BCOR, EIF4A1, QPRT, CNNM2, RNU6-766P, CCDC188, ST3GAL2, SMYD3-IT1, TNFRSF1A, MIF4GD, UCP2, NDRG2, NDUFA2, MIR3655, IER5, MIR4687, SNORA48, MIR29B2CHG, PRRT3, TMEM230, CAVIN2, IK, LINC01221,
TEC, RN7SL470P, LINC01547, FLI1, COMT, GLRX, TXNRD2, PEG13, RN7SL391P, ANXA11, SLX9, MIR5093, NTSR1, TMCO6, RNA5SP151, SNORD10, MXRA7, SRGN, EFR3A, APBB1IP, SH3BP5L, MBNL1-AS1, SNORA67, ARHGEF40, MIR5193,
AGBL5-AS1, LTA4H, SLC6A6, MIR7152, STOML1, PML, MIR3124, RNU6-432P, CD68, DAGLA, PPP1R12C, ZSWIM8, CMTM7, CBX4, IKZF4, ZNF34, PRKAB1, CD207, GBE1, GGA3, SCCPDH, MRPS7, RNF166, SENP3-EIF4A1, CTU2,
MIR4647, IL12RB1, HEXIM1, AVIL, TMEM91, CHCHD1, LPAR1, RNU6-1231P, OR2B2, MAST3, GPR141, SENP3, LRRC8D, EPDR1, MPC2, HERPUD1, IL7R, DCAF6, FAM216A, RN7SL769P, SNORA31, MYB-AS1, GRK5, MIR4519, LINC01222,
ZNF487, SCARB1, CDT1, MARCHF10, MIR762HG, NEK7, PBXIP1, GPN3, TAS2R38, IGLJ4, TGFBR2, SLC35B2, H2BC5, FERMT3, AGO3, MPDU1, DOK1, TNRC18, MIR3159, NR0B2, B3GNT5, THBD, HEXA-AS1, WDR83OS, FOXI1,
LDHA, HELZ, PLA2G2C, CPA1, HSP90AB1, RNU6-1306P, GRK5-IT1, GNGT2, RPS27A, TPP1, IGFBP7, TAGAP, INKA1, TNFSF13, AGBL5, TGFB1, CLHC1, PRRG2, COTL1, U2AF2, ABI3, RARA-AS1, STING1, HEXA, CBFA2T3,
IGFBP7-AS1, TCF12, DDX39A, RN7SL329P, MIR155, LINC00857, MIR1229, PTCH2, SGCA, ZNF784, MRPL24, RFC2, ARHGAP9, PRCC, PGS1, MAP1LC3B2, BID, RN7SL395P, CXCL8, DDIT4-AS1, SCAMP2, RNU4-27P, AKNA, MED15, ZC3H12A,
KLHL22, PRRT3-AS1, C1orf162, ABCA7, CTSC, MIR5585, ESS2, CYREN, LITATS1, TPT1-AS1, TPT1, LINC02358, H1-4, PPP1R35, EXOSC4, FOS, ASCC1, WDR1, RNA5SP155, DCHS1, ANP32B, LTC4S, ZBTB35, MRPL33, RNA5SP474,
SQSTM1, MIR3198-1, ZFP36L1, TGFBI, PMVK, KCTD2, LMO2, MIR6847, SNORA57, UQCC3, CSKMT, MGAT4B, CTF1, C11orf98, SNORD41, TMEM60, PHTF2, ZMYND8, GLRX5, MIR762, GAPDH, VAMP2, PER1, CEP41, TMEM214,
CITED2, SYNJ2-IT1, NDST1-AS1, ZYX, MIR6892, LBHD1, NDST1, GSC2, LINC00528, ABT1, SCARNA13, AMN1, RN7SL288P, CFAP418-AS1, CD14, RNU7-38P, CD34, BCL7C, HOXA4, VASP, LINC01258, PIM3, EPHX1, AHDC1, SV2A,
MIR378G, LINC02160, VPS54, ANAPC16, KCNMB1, MIR1915HG, LINC01311, LINC02580, GAPLINC, LINC01077, ISG20L2, RNU6-252P, RNU6-972P, NOSIP, IL21R, RNA5SP127, METTL25B, GTF2A1, MPO, MIR6821, FOSL2, RASAL2, DUSP6, WDR83, NTMT1,
RASAL2-AS1, MAN2B1, MIR1915, DDIT4, GPAA1, TMEM222, ZP3, MIR4674, RNU6-362P, DCST1-AS1, FGFBP3, NALT1, HOXA9, ZNF213-AS1, MIR548C, EIF4A2, CNN2, NOTCH1, C8orf76, SNORD2, HOXA-AS3, HCG11, SAR1A, SMG7, MAPKAPK2,
MIR4420, POFUT4, SMG7-AS1, SLC35E3, LLGL2, FGGY, ANGPTL4, NRGN, SPACDR, SIMALR, PRR12, PTK2, PON2, MIR1248, MXI1, SNORA81, TUBGCP3, MIR7975, ZNF609, SOX12, MYO1G, SNORA40C, UBA7, NFKBIE, ACTN4,
SLC39A13, SNORA63, CD93, TRAF3IP2-AS1, RN7SL688P, SNHG10, ZNF821, FCHSD2, XXYLT1-AS2, REV3L, SNORA4, SPEN, ST20-MTHFS, ST20, ARPC3, CHCHD7, NRSN2, RNF220, AP3D1, SMPD5, NT5C, RNF181, DOT1L, CYB561, NRSN2-AS1,
CDHR4, MIR4487, LNPEP, FTSJ3, BCL9L, OPLAH, PLAG1, PTPRG, RNU6-2, TAF10, SELPLG, RFC4, GHRH, SBNO1, MIR8072, TNFRSF10A-AS1, MIR6846, CYC1, PCNA, RN7SL573P, RN7SL749P, LINC01013, IER5L, TMEM259, RHOF,
UPK2, ZNF775, RN7SL36P, RUNDC1, RNU6ATAC33P, PTGES3L-AARSD1, STN1, PTGES3L, TNNI2, SLC38A2, RNU6-23P, CDS2, NDST2, ZSWIM8-AS1, KRT80, CYBB, CIDEB, LTB4R, SNORD118, ST20-AS1, DCTN4, NCF2, PRCD, TMEM127, AGBL5-IT1,
WDR55, SUOX, RTN4, WBP2, ZCWPW1, CIAO1, RNU6-48P, TRAPPC5, IL1B, ARHGAP31, CCDC68, GRINA, ZNF865, ACTRT3, CD300LF, RNU6-761P, ARHGEF1, ZNF366, MEPCE, CAT, MARS1, PRDX3, LINC01089, MCEMP1, MILR1,
TRIB3, SRSF4, MIR4744, SCAMP4, ADAT3, MYG1, FAM53B-AS1, TMEM107, TTC39C-AS1, PPM1J, CD79A, FAR2, HEXIM2, MLXIP, CDK19, RNF130, SETMAR, TMEM71, RNU6-1115P, GOLIM4, LBR, SYCE2, RN7SL414P, CHMP4A, FAM43A,
SETD1B, PXK, MTPN, LINC02422, HMHB1, BRF2, ZEB2-AS1, LINC02028, USP4, NAT9, FUT4, PIWIL4, PGM2, CELF1, CASC3, PTPMT1, MIR5695, NDUFS3, LTB4R2, SLC38A12, TLR9, ITGA4, IKBKE-AS1, FXN, ARHGAP45,
TRIM52, VPS37B, MIDN, MYNN, MIR6883, CDKN2C, SLC39A4, DCANP1, TRIM52-AS1, MIR6774, BAZ2B, KBTBD4, RNU5E-10P, IMPA2, DYNC1I2, PARK7, TERC, RNF125, ARHGAP22-IT1, ACSL1, MIR6855, RNA5SP447, SSTR4, CPSF1, DSCAML1,
AIF1L, RPL27, TNFRSF9, ATP2A2, RTN2, RN7SL798P, TNFRSF10D, LINC01554, SCFD2, FAF1, KLF6, H1-6, MDP1, ARIH2, NMI, OXSR1, RNU6-226P, MAP3K3, ADGRE2, MACROH2A1, LINC00686, PCED1B-AS1, C20orf203, RETN, PLVAP,
LBX2, SNORA9, LBX2-AS1, TYSND1, MIR3681, LRRC1, ARIH2OS, PSMA7, MYB, PLCXD2, SS18L1, FIZ1, CDC14A, PDE1A, ABHD17A, KMT5A, UNK, MIR4738, RN7SL165P, NOP9, NT5C2, DHRS1, INTS5, MIR4513, MIR4722,
PHF13, WFIKKN2, PFDN5, LIF-AS1, DUSP3, MIR4774, ERICD, EIF4E, USP3, RCSD1, TMEM140, SPAG9, H4C3, AGO2, RNU6-371P, RN7SL652P, TTI2, KYAT1, H3-3B, ERN1, SDC4, SNORD13, PSMC5, ARRDC3, FARSA-AS1,
RNU2-62P, PLEC, CBX2, TSSK4, PPCDC, ZNF689, B3GNT2, TBC1D22A, RNY4P36, FARSA, TSSK2, RSPH6A, SLC25A1, LRRC8A, IFNAR2, BAZ2A, SOX15, DMWD, COX20, CFAP97D1, PRKAR1A, BTAF1, PITPNC1, SNHG15, CSK,
RNA5SP124, LINC00462, MRPL40, ATP5PD, ZNF358, ZNF524, KCNJ5-AS1, RN7SL88P, CLEC4F, RFK, PROSER2-AS1, MIR1301, MIR148B, SNORD59A, UBXN1, NCAPG, ARRDC3-AS1, SLC29A3, ZNF213, STIP1, DCAF16, TREM2, RPS26, ADAM15, MIR3142HG,
C1RL, RNU6-628P, EDEM2, ATP5F1B, KCNIP2, MAF1, PLCD3, RNU6-1262P, MAP3K5, VAV1, PLA2R1, TMEM100, STYXL2, IGLC3, OST4, CTDSP1, CSTF1, KLHL21, SAE1, CFLAR, AURKA, HMGN1, SOCS2, PLCXD2-AS1, CIRBP,
MXD3, C1RL-AS1, RN7SL380P, CD4, SCARNA16, MIR6516, RNU6-1083P, MIR3175, RN7SL744P, RNU6-502P, MIR26B, JSRP1, MIR4698, ZC3H4, VCL, LINC02363, OAZ1, TMEM151B, RNU6-172P, FOXP1, TSKU, SLC16A5, PSTPIP2, SDE2, MIR6125,
USP15, SGK1, HMGA1, MIR661, UBALD2, ZNF839, SELENON, RNU7-169P, NR4A2, PRKAG1, COQ9, CIAPIN1, ADAM10, HNRNPU, SNORD12C, PDZD7, ALDH4A1, SFXN3, ACBD4, SOCS2-AS1, PCGF1, RPS10P7, SNORD12B, XBP1, MIR6849,
ZNF76, ZNFX1, INPP4A, SH3BGRL3, MCOLN1, MIR1234, ZFAS1, MIR548T, CCDC142, TTC31, SNORD12, FAM180B, LRMDA, RNU6-236P, SNHG20, SEC14L1, WDR36, BZW1, FXYD2, SRC, CSGALNACT2, GRAMD1A, HK2, CYGB, MIR6797,
OTOGL, STAM2, CCDC194, CALR, SLC27A6, TK2, CKLF, CKLF-CMTM1, PHF5A, ACO2, BCL2A1, MIR4729, ZNF385A, TM9SF1, PEAK3, RIPOR2, FFAR2, DNAJB12, BEST4, RNASEH2B-AS1, SNHG16, CMTM1, SIGLEC15, LY9, MIR6803,
PLPP7, SCN1B, SYNGR2, PSMD12, PPP6R1, RN7SKP193, CHCHD5, KIAA0586, RN7SL607P, PKN1, GGACT, PARVG, MIR6835, LGALS12, CACYBP, UNC13D, TIMM9, MIR4482, RAB8A, HDGF, PRKACG, P2RY12, RNU6-919P, CDKN2D, SNORD1C,
LZTS2, TRAF6, UBXN10, RNU6-485P, CLDN10-AS1, TSPAN33, RPL36A-HNRNPH2, RNU6-1280P, ITPRIPL2, RPL36A, BTK, SSBP3-AS1, RAB3IL1, PTPN22, PSCA, RN7SL236P, GSTO2, MAZ, SLC38A10, RNASEH2B, PRELID1, RAB24, LINC02874, SSBP4, TKT,
APRT, RNA5SP392, RN7SKP17, CRELD1, OTULIN, LINC00592, CD1C, BACH1, RNU6-859P, RWDD2B, LINC00963, RN7SL187P, PRRT2, GPATCH3, PTK2B, SYT8, TMEM69, FOXP1-IT1, PTPRCAP, LINC00189, RAG1, NCOR2, RCBTB2, FKBP5, UBE2V1,
DUSP13B, MIR6515, VEGFA, NEK9, RN7SL767P, KLF9, RNU6-1105P, MIR4710, KRI1, TREML1, TTN-AS1, TRIM35, NUDC, TOP3B, RPS6KB2-AS1, RHBDF2, RRP1, PRKCB, PGD, LINC01968, RASSF3, SMIM35, MIR3142, FAM229A, DHTKD1,
CIITA, MAPK14, ATP2B4, AAAS, C9orf50, PAGR1, LDB1, LRRC25, RNU6-307P, BORCS6, SNORD1B, IFT43, MINCR, ZNF696, GPBP1L1, C1orf54, NDUFV2, LSM4, SFXN4, ACBD5, KANK3, MIR6802, SMIM26, EMILIN1, GLT8D1,
FADS3, CFAP58-DT, ZNF697, CHD2, MIR6088, CSTB, LSG1, SNORD1A, PPM1N, RNU6-921P, RNA5SP184, RECQL, LSP1, SLC7A6, SNORA79, SPCS1, DEF6, PAFAH2, NADK2, BST2, ALDH1A2, GOLT1B, BISPR, MVB12A, YES1,
LDHD, SH2D3A, TNFSF12-TNFSF13, APH1A, PHF20L1, MIR4706, RNU1-75P, IL21R-AS1, CFAP58, LASP1, RN7SL363P, FOXP2, SHE, CYTIP, SEH1L, WDR73, ARHGEF6, LIPC-AS1, GTPBP2, IGLJ3, LINC01700, MPI, DNAJC9-AS1, TDRD10, LINC02280,
NOCT, PHOSPHO1, MAD2L1BP, ARL8B, PSMC3, ARMH1, JRK, VPS28, PNPLA6, LINC01768, CCDC9B, ATP5F1D, IFI35, HOXA10, CTSZ, IRF2BPL, TMEM53, SCARF2, SLC35E1, TNFSF12, HPN, TIFAB, LINC01823, TYROBP, IPPK,
CORO1B, DNAJC7, QKI, MIR3128, NDUFB7, CAHM, MIR1976, PRAM1, LINC02099, STAG2, BSDC1, MIR6813, EAF2, IQCB1, MIR1290, MRPL53, USP39, MIR7854, AMZ2, RNU6-242P, LINC00589, DNAJC2, HCST, RN7SL619P, ADORA2A-AS1,
RN7SL387P, LINC01780, STAP1, MYC, WDR97, AARSD1, GPX1, DCPS, NFKBID, RGS19, PSMC2, TLX2, C11orf97, MIR7848, MBOAT2, FES, ZNRF2, CA14, OSBPL9, RPS6KB2, MTFR1L, IARS1, SEPHS2, TMEM150A, PGF,
RNU4-47P

Transcription factor: NR4A1 (nuclear receptor subfamily 4 group A member 1)
